Organism: Homo sapiens
Source: miEAA, miRTarBase mature

microRNAs (6):
- hsa-miR-6848-3p
- hsa-miR-1293
- hsa-miR-323a-5p
- hsa-miR-6843-3p
- hsa-miR-6793-3p
- hsa-miR-4483

microRNA set: SKOR1
